Organism: Homo sapiens
Source: miEAA, miRTarBase mature

microRNAs (2):
- hsa-miR-484
- hsa-miR-324-5p

microRNA set: HNRNPH2
